Organism: Rattus norvegicus
Source: Rat Genome Database disease ontology annotations
Evidence codes: ISO sequence orthology; ISS sequence or structural similarity

Genes annotated directly (1):
- Piezo1 (piezo-type mechanosensitive ion channel component 1): ISO from CTD; ISO from OMIM; ISO from ClinVar PMID:16898969; 2 more

Disease: dehydrated hereditary stomatocytosis 1
A dehydrated hereditary stomatocytosis that has material basis in heterozygous mutation in the PIEZO1 gene on chromosome 16q24.3.
Identifier: DOID:0111576
Synonyms: dehydrated hereditary stomatocytosis 1 with or without pseudohyperkalemia and/or perinatal edema; Dehydrated Hereditary Stomatocytosis, Pseudohyperkalemia, and Perinatal Edema; DEHYDRATED HEREDITARY STOMATOCYTOSIS WITH OR WITHOUT PSEUDOHYPERKALEMIA AND/OR PERINATAL EDEMA; dehydrated hereditary stomatocytosis with or without pseudohyperkalemia and-or perinatal edema hemophagocytic lymphohistiocytosis; DHS1; familial pseudohyperkalemia 1, due to red cell leak
Parent terms: is a autosomal dominant disease; is a dehydrated hereditary stomatocytosis; is a Hyperkalemia; is a Hydrops Fetalis
